# flower formation

Organism: Arabidopsis thaliana
Source: Gene Ontology annotations
Aspect: biological process
Evidence codes: IMP mutant phenotype

The process that gives rise to the flower. This process pertains to the initial formation of a structure from unspecified parts.

Genes annotated directly (1):
- TOE3 (target of early activation tagged (EAT) 3): involved in, IMP PMID:24388512

Identifier: GO:0048460
Parent terms: is a developmental process involved in reproduction; is a anatomical structure formation involved in morphogenesis; part of flower morphogenesis
